microRNA set: mir-7578
Organism: Rattus norvegicus
Source: miEAA, miRBase Family precursor

microRNAs (1):
- rno-mir-7578
